Structure: delaminating stomatogastric nervous system precursor
Species: Drosophila melanogaster
Database: Alliance of Genome Resources curated wild-type expression
Description: Precursor cell of the embryonic stomatogastric nervous system that delaminates from a region that partially overlaps with the iSNSP primordium from embryonic stage 10. At this stage there are 4-6 cells, with the number increasing to 20. There are three clusters, one in front and one on each side of the rostral pouch of the invaginating dSNSPs. The clusters become part of the frontal ganglion.
Identifier: FBbt:00001079
Synonyms: dSNSPs
Parent terms: is a precursor cell of the stomatogastric nervous system

Genes expressed here (2):
- ase (asense): (embryonic stage 11, in situ reporter) PMID:7884047; (late extended germ band stage, in situ reporter) PMID:7884047; 5 more
- Gsc (Goosecoid): (embryonic stage 13, in situ reporter) PMID:26053861; (embryonic stage 17, in situ reporter) PMID:26053861; 5 more
